encephalitis, acute, infection (viral)-induced, susceptibility to, 11
Homo sapiens, GenCC gene-disease validity submissions

Identifier: MONDO:0030334

Genes (1):
- DBR1 (debranching RNA lariats 1): strong (autosomal recessive, Labcorp Genetics (formerly Invitae)) PMID:25123664 PMID:29474921; strong (autosomal recessive, PanelApp Australia) PMID:29474921 PMID:39023559
